Set: chaperone binding
Species: Homo sapiens
Database: Harmonizome dataset GO Molecular Function Annotations 2015
Description: Interacting selectively and non-covalently with a chaperone protein, a class of proteins that bind to nascent or unfolded polypeptides and ensure correct folding or transport. (Gene Ontology, GO_0051087)
Link: http://amigo.geneontology.org/amigo/term/GO:0051087
Set type: molecular function

Genes (71):
AHSA1 AHSA2P ALB ATP1A1 ATP1A2 ATP1A3 BAG1 BAG2 BAG3 BAG4 BAG5 BAK1 BIRC5 CALR CDC37 CDC37L1 CDKN1B CLU CP CTSC DNAAF6 DNAJA1 DNAJA2 DNAJA3 DNAJA4
DNAJB1 DNAJB2 DNAJB4 DNAJB5 DNAJB6 DNAJB7 DNAJB8 DNAJC1 DNAJC10 DNAJC22 DNAJC3 DNLZ ERP29 FGB GNB5 GRPEL1 GRPEL2 HES1 HSCB HSPA5 HSPD1 HSPE1 HYOU1 OGDH PACRG
PFDN4 PFDN6 PRKN PRNP RNF207 SACS SDF2L1 SLC25A17 SOD1 ST13 TBCA TBCC TBCD TBCE TIMM10 TIMM44 TIMM9 TP53 TSACC TSC1 VWF
